Organism: Homo sapiens
Source: Enrichr library Rummagene signatures
Set type: gene sets mined from supplementary tables of open-access papers
Resource: https://rummagene.com/

Labelled up (58):
SPRR2E, S100A7P3, TMPRSS11A, ARL14, SLURP1, LYPD2, SPRR4, SPRR1A, SPRR2B, CLDN18, PGLYRP4, MAGEA4, MAGEA12, SPRR2G, MUC17, IVL, LCE3C, LCE3B, UPK1B, GSDMC, MAGEA9B, SPRR2A, MAGEA2, MAGEA2B, UGT2A3,
MAGEA3, SACK1A, PGLYRP3, MAGEA11, MAGEA6, MAGEA8, SPRR2D, MAGEA1, CRCT1, LCE3E, MAGEA9, CCDC190, RPTN, KPRP, LCE3D, AADAC, CRNN, SPRR2F, C4BPA, MAGEA10, SPRR3, CALB1, LCE3A, LY6D, SOX2,
S100A7, TMPRSS11B, SPRR1B, FER1L6, ZIC5, APCS, S100A7A, AHSG

Set: PMC10022277-12943 2023 1734 MOESM7 ESM.xlsx-Amp Up Table 5-Amplified
Study: PMC10022277
